cyclin-dependent protein serine/threonine kinase regulator activity (GO:0016538)
Saccharomyces cerevisiae, YeastEnrichr library GO Molecular Function 2018

Set type: genes annotated to a Gene Ontology molecular function

Genes (30):
BUR2, CCL1, CIP1, CKS1, CLB1, CLB2, CLB3, CLB4, CLB5, CLB6, CLG1, CLN1, CLN2, CLN3, CTK2, FAR1, LAM1, PCL1, PCL10, PCL2, PCL5, PCL6, PCL7, PCL8, PCL9,
PHO80, PHO81, SIC1, SIP3, SSN8
